Organism: Homo sapiens
Source: ChEA3 tissue library, colon
Content: genes co-expressed with the factor in samples of this tissue

Co-expressed genes (300):
ABHD17AP3, PHF5A, AC018867.1, AC087350.1, AC037482.2, SAPCD2P3, MYC, RP11-224O19.4, MAGEA2B, RP11-627K11.3, RP4-756H11.4, BRPF1, AC091180.1, CTA-276O3.4, NIFKP9, TBCAP3, COX6B1P5, RP11-1H8.1, CTC-571O20.1, ZNF324, RP11-475I24.7, TCF3P1, TPRKBP2, ZNF574, TRIB1,
LRRC14, RP11-602M11.4, DPRXP1, EIF5AP3, RP11-253M7.3, RP11-365D23.2, RP11-5P18.1, ATP6V0E1P1, RP11-1H8.4, RP11-397G5.2, AC012314.19, TYW2, RP11-416A17.1, RNF225, RPS20P31, DDX41, PCNX3, RP11-60E8.4, MED26, MIPEPP1, PANK4, ABHD16B, KTI12, RP11-667M19.4, EID3,
RP3-522J7.5, RP13-672B3.5, FBXW4P1, RP11-479I16.2, NUAK2, KRTAP2-3, AP5B1, RP1-134O19.3, MSTO2P, SNRPCP19, RP11-691F15.1, ABHD17AP1, LTB4R2, SUPT4H1P1, NDUFB1P1, RRS1, MED25, AMIGO3, CTD-2521M24.13, ZNF408, E4F1, PHF5AP1, SNRPFP4, CH17-38B12.4, DUSP8P5,
YDJC, TSSC4, RP13-26D14.2, HPS6, UBE2FP3, ZNF296, WDR24, DDX28, MSTO1, RP11-144H23.2, PRPS1P2, RP11-87N3.6, PRMT2IP, RP11-753G20.2, RBP7, ZNF281, NR2F2, DUSP7, DCAF15, ZNF668, RHOQP1, RP11-345I18.1, HNRNPA3P9, ZNF319, KRTAP4-9,
RP11-90P5.1, SCGB3A2, NOL6, AF224669.3, FBXO5, SHKBP1, DUTP2, RP11-95I19.1, ZNF142, GCC1, MAGEE1, RP11-384L8.2, RP13-1056D16.2, BARHL1, KRTAP4-7, INPP5E, OVGP1, TSPYL4, UQCC4, KLF10, TWNK, HASPIN, RPS2P39, SRP68P3, ASB6,
NDOR1, KLHL17, CSTF2T, GPANK1, ZNF707, DUS3L, RP11-1084A12.1, ZFP41, ZNF8-ERVK3-1, DUSP5, ZIC5, RP11-231P20.5, DHPS, IRF2BP1, ANAPC2, RP11-397P13.7, SERTAD2, FOXD1, TWF2, EID2, LRFN1, GPS1, RP11-248C1.4, AKR7A2P1, ZNF696,
TBL3, WRAP53, RP11-214K3.5, DNAJC19P6, CNPY3, RP4-713B5.2, RP13-638C3.6, MED28P1, RP11-96L14.7, CYCSP10, RAVER1, AGAP2, MTND3P4, ZNHIT2, MSL2, GAPDHS, PKMP3, PSMD10P1, RP11-700F16.2, CTDP1, TCEA1P4, CACTIN, TRIM11, RP3-425C14.6, BYSL,
ABHD17A, SAP30BP, PISD, ZNF865, SAMD11P1, STK11IP, RP11-715F3.1, TLE3, UBQLN2, RP11-473O4.1, PHF12, PRPF38B, ARAP1, GMIP, FCHO1, FIZ1, ZNF830, DGKZ, RPL7P49, RP11-1072C15.1, JMJD8, RNF103-CHMP3, MRPS6P4, ABCA7, FES,
SLC7A6OS, RPL35AP30, AC093838.4, CTC-224D3.1, ZNF526, SF3A2, LPAR2, FRAT1, GRAP2, LIMD2, UTP3, PASK, RPUSD1, TIMM29, CYFIP2, RARA, MBOAT7, BBS10, CST6, UBL7, AC007279.2, USPL1, RGS19, LRRC25, MKRN3,
MARS2, EIF4EBP1P1, TEPSIN, NRGN, FUT7, C11orf68, CORO7, LST1, KRTAP2-5P, INTS1, PANX2, ITGB2, RP11-536L3.4, PPAN, PDP1, GAA, WAS, SRSF2, UNC93B1, DOK1, TRAPPC9, YOD1, UNKL, DXO, SPI1,
KLHDC4, ZCCHC3, KCNT1, NFE2, ARRB2, TOE1, PLPPR2, SELPLG, RNF123, CREBZF, SETD1B, ADCY7, RP11-290D2.5, MAPKAPK3, XAB2, CABIN1, S1PR4, RP5-967N21.7, PKN1, MMP17, RP11-692M12.5, SIGLEC5, CTU2, TMEM121B, ZBTB21,
RIN3, OLIG1, RGS14, CDT1, C11orf21, NFAM1, SLC25A1P1, MAGEA2, TRGV9, NPW, ATG12P2, GJB3, SF3A1, SIPA1, RPL23AP92, CHTOP, MSRB1, MNDA, ANKRD13D, IL17RA, RP11-243J16.8, FGR, RP4-669L17.8, XPO6, MLST8

Transcription factor: ZNF646 (zinc finger protein 646)
